Organism: Sus scrofa
Source: Gene Ontology annotations
Aspect: biological process
Evidence codes: IEA electronic annotation

Genes annotated directly: involved in, IEA (8):
FMNL2, FMNL1, FERMT2, CSF1R, CNTN2, BCL9L, FMNL3, SPARC

Further genes annotated to more specific terms (95):
FAM171A1, P2RY1, PALM2AKAP2, SYT1, VEGFA, SEMA3E, ALDOA, RAB21, CDC42EP1, COCH, SRC, MAP3K13, PLXNC1, CUL7, EPS8, SYNE3, SYT4, MSN, RHOBTB1, CD44, ME3, CCL2, DAPK3, CPNE6, WNT5A,
PLXNB1, MYO9A, FES, PEAK3, CDC42EP5, MYO10, CDC42EP2, CAPRIN2, ARHGAP18, PAFAH1B1, SEMA4A, RDX, CCL11, CRK, RAC3, POPDC1, KANK1, CUX2, PRKDC, GPRASP3, CDC42EP3, PDPN, OBSL1, ARAP1, PLXNB2,
CPNE9, RIMS1, PALMD, SYT2, HCK, FGR, NF2, CAPRIN1, PALM, ERMN, FBXW8, RAC2, VIL1, TAOK2, DMTN, EZR, KIT, ANXA1, NTNG2, SS18L1, CDKL3, MUL1, KDR, SEMA4D, F11R,
F1RSX1, NEDD4L, PLXND1, PARVB, C1H15orf62, SYT3, PLXNB3, PTK2B, ARPIN, PLAA, CDC42EP4, PARVG, FGD1, RASAL1, CCL3L1, PALM3, ANKRD27, DNMBP, MKLN1, TBCCD1

GO term: regulation of cell morphogenesis
Any process that modulates the frequency, rate or extent of cell morphogenesis. Cell morphogenesis is the developmental process in which the shape of a cell is generated and organized.
Identifier: GO:0022604
Parent terms: is a regulation of anatomical structure morphogenesis
Regulates: regulates cell morphogenesis
Child terms with annotated genes: regulation of cell shape (62); positive regulation of cell morphogenesis (13); regulation of neuron projection arborization (5); regulation of dendrite extension (11); regulation of platelet formation (1); regulation of lamellipodium morphogenesis (6)
